# TG(15:0/20:3(5Z,8Z,11Z)/20:3n6)

Organism: Homo sapiens
Source: Harmonizome dataset HMDB Metabolites of Enzymes
Set type: metabolite
Association: protein-metabolite associations by manual literature curation
Measurement: association by literature curation

Genes (34):
- APOA1 (apolipoprotein A1)
- APOA4 (apolipoprotein A4)
- APOA5 (apolipoprotein A5)
- APOB (apolipoprotein B)
- APOC3 (apolipoprotein C3)
- APOE (apolipoprotein E)
- CD36 (CD36 molecule (CD36 blood group))
- CEL (carboxyl ester lipase)
- CES1 (carboxylesterase 1)
- CETP (cholesteryl ester transfer protein)
- CPT1A (carnitine palmitoyltransferase 1A)
- CPT1B (carnitine palmitoyltransferase 1B)
- CPT2 (carnitine palmitoyltransferase 2)
- DGAT1 (diacylglycerol O-acyltransferase 1)
- DGAT2 (diacylglycerol O-acyltransferase 2)
- LIPA (lipase A, lysosomal acid type)
- LIPC (lipase C, hepatic type)
- LIPE (lipase E, hormone sensitive type)
- LIPF (lipase F, gastric type)
- LIPG (lipase G, endothelial type)
- LPL (lipoprotein lipase)
- MGLL (monoglyceride lipase)
- MOGAT1 (monoacylglycerol O-acyltransferase 1)
- MOGAT2 (monoacylglycerol O-acyltransferase 2)
- MOGAT3 (monoacylglycerol O-acyltransferase 3)
- MTTP (microsomal triglyceride transfer protein)
- P4HB (prolyl 4-hydroxylase subunit beta)
- PLB1 (phospholipase B1)
- PNLIP (pancreatic lipase)
- PNLIPRP1 (pancreatic lipase related protein 1)
- PNLIPRP2 (pancreatic lipase related protein 2 (gene/pseudogene))
- PNPLA3 (patatin like domain 3, 1-acylglycerol-3-phosphate O-acyltransferase)
- PNPLA4 (patatin like domain 4, phospholipase and triacylglycerol lipase)
- SLC27A1 (solute carrier family 27 member 1)

Link: http://www.hmdb.ca/metabolites/HMDB43325
